Relations of Homo sapiens ZMPSTE24 in curated interaction databases, through Pathway Commons

ZMPSTE24 interacts with ABHD14A (BioGRID) [PMID 33961781]; ADCK5 (BioGRID) [PMID 33961781]; AGR2 (BioGRID) [PMID 30575818]; AKAP1 (BioGRID) [PMID 34079125]; AMPD2 (BioGRID) [PMID 33961781]; ANKRD46 (BioGRID) [PMID 35271311]; APOC3 (BioGRID) [PMID 33961781]; ARMCX3 (BioGRID) [PMID 31536960]; ATG2A (IntAct) [PMID 31412244]; ATP2A1 (BioGRID) [PMID 34079125]; ATP6V1H (BioGRID) [PMID 22939629]; B3GAT1 (BioGRID) [PMID 34079125]; BAG3 (BioGRID) [PMID 23824909]; BCAP31 (BioGRID) [PMID 34079125]; CANX (BioGRID) [PMID 35271311]; CAPZA2 (BioGRID) [PMID 33961781]; CD55 (BioGRID) [PMID 22939629]; CDX1 (IntAct/BioGRID) [PMID 30021884]; CENPH (BioGRID) [PMID 33961781]; CENPM (BioGRID) [PMID 33961781]; CFTR (IntAct) [PMID 36012204]; CLTC (BioGRID) [PMID 26344197]; COPZ2 (BioGRID) [PMID 33961781]; COX8A (BioGRID) [PMID 34079125]; CSNK2A2 (BioGRID) [PMID 35271311].
ZMPSTE24 interacts with CYB5R3 (BioGRID) [PMID 31536960]; CYP1A1 (IntAct/BioGRID) [PMID 26186194, 28514442, 33961781]; CYP2C9 (BioGRID) [PMID 34079125]; DDOST (BioGRID) [PMID 22939629]; DEFB4A (IntAct/BioGRID) [PMID 28514442, 33961781]; DEFB4B (IntAct/BioGRID) [PMID 28514442, 33961781]; DLG1 (HPRD) [PMID 11602598]; DNAL4 (BioGRID) [PMID 33961781]; DUSP23 (IntAct/BioGRID) [PMID 28514442]; E2F1 (BIND) [PMID 12808131]; ELAVL1 (BioGRID) [PMID 19322201]; EMC1 (BioGRID) [PMID 27342126]; EMC2 (BioGRID) [PMID 27342126]; EMC4 (BioGRID) [PMID 27342126]; EMD (BioGRID) [PMID 34079125]; FAM118B (BioGRID) [PMID 33961781]; FAM20C (BioGRID) [PMID 32149426]; FDPS (IntAct/BioGRID) [PMID 28514442, 33961781]; FGF12 (BioGRID) [PMID 33961781]; FTSJ1 (IntAct) [PMID 17353931]; GALNT2 (BioGRID) [PMID 22939629]; GDPD5 (IntAct/BioGRID) [PMID 28514442, 33961781]; GJB7 (IntAct/BioGRID) [PMID 28514442]; GJD3 (BioGRID) [PMID 34079125]; GPR21 (IntAct/BioGRID) [PMID 28514442, 33961781].
ZMPSTE24 interacts with GSX1 (BioGRID) [PMID 33961781]; GTF2E2 (IntAct/BioGRID) [PMID 28514442]; H1-5 (IntAct/BioGRID) [PMID 30021884]; HADHB (BioGRID) [PMID 31536960]; HK1 (BioGRID) [PMID 31536960]; HNRNPF (BioGRID) [PMID 22939629]; HNRNPUL1 (BioGRID) [PMID 22939629]; HSD17B11 (BioGRID) [PMID 34079125]; HSD3B7 (BioGRID) [PMID 34079125]; IFI16 (IntAct/BioGRID) [PMID 25665578]; IFITM3 (BioGRID) [PMID 33961781, 36197088]; IL19 (BioGRID) [PMID 33961781]; IL7 (BioGRID) [PMID 33961781]; ISG15 (BioGRID) [PMID 33024031]; KCNA2 (BioGRID) [PMID 33961781]; KCNMB3 (BioGRID) [PMID 33961781]; KIAA2013 (BioGRID) [PMID 22939629]; KLF16 (IntAct/BioGRID) [PMID 35140242]; KRTAP19-4 (BioGRID) [PMID 33961781]; KRTAP19-7 (BioGRID) [PMID 33961781]; KRTAP6-1 (BioGRID) [PMID 33961781]; LMNA (IntAct/DIP) [PMID 23539603]; LNPK (BioGRID) [PMID 34079125]; LRRC59 (BioGRID) [PMID 34079125]; LRRK2 (IntAct) [PMID 31046837].
ZMPSTE24 interacts with MARCHF4 (BioGRID) [PMID 32614325, 33961781]; MAX (BIND) [PMID 12808131]; MED21 (IntAct/BioGRID) [PMID 28514442, 33961781]; MGST3 (BioGRID) [PMID 22939629]; MME (IntAct/BioGRID) [PMID 17342744]; MORF4L1 (BioGRID) [PMID 33961781]; MRPL40 (BioGRID) [PMID 22939629]; MRPS5 (BioGRID) [PMID 22939629]; MS4A15 (BioGRID) [PMID 33961781]; MYC (BIND) [PMID 12808131]; MYLK4 (BioGRID) [PMID 33961781]; MYO1B (BioGRID) [PMID 33961781]; NDUFB7 (BioGRID) [PMID 22939629]; NR3C1 (BioGRID) [PMID 35124280]; NRM (BioGRID) [PMID 33961781]; OPTN (BioGRID) [PMID 33961781]; OR51V1 (BioGRID) [PMID 33961781]; OTULINL (BioGRID) [PMID 31056421]; PDIA4 (BioGRID) [PMID 34079125]; PDLIM5 (BioGRID) [PMID 33961781]; PGRMC1 (BioGRID) [PMID 35271311]; PKMYT1 (BioGRID) [PMID 33961781]; PLEKHA4 (BioGRID) [PMID 31091453]; PMAIP1 (BioGRID) [PMID 32913203]; PMF1 (BioGRID) [PMID 26186194, 33961781].
ZMPSTE24 interacts with PRELID1 (BioGRID) [PMID 33961781]; PRKN (BioGRID) [PMID 35256949]; PTPN1 (BioGRID) [PMID 22939629]; RAB10 (BioGRID) [PMID 22939629]; RAB5C (BioGRID) [PMID 22939629]; RB1CC1 (BioGRID) [PMID 34226595]; RNF26 (IntAct/BioGRID) [PMID 26186194, 28514442, 33961781]; RNF4 (BioGRID) [PMID 29180619]; RPL35A (BioGRID) [PMID 33961781]; RPN1 (BioGRID) [PMID 34079125]; RPN2 (BioGRID) [PMID 34079125]; S100A10 (BioGRID) [PMID 22939629]; SEC61B (BioGRID) [PMID 32788342, 34079125]; SEC62 (BioGRID) [PMID 34079125]; SLC17A2 (IntAct/BioGRID) [PMID 28514442]; SLC18A1 (IntAct/BioGRID) [PMID 28514442, 33961781]; SLC2A5 (IntAct/BioGRID) [PMID 28514442]; SLC39A3 (BioGRID) [PMID 33961781]; SPMIP7 (IntAct/BioGRID) [PMID 30021884]; SRGAP3 (BioGRID) [PMID 33961781]; ST7 (BioGRID) [PMID 29395067]; STX8 (BioGRID) [PMID 33961781, 35271311]; SYNE3 (BioGRID) [PMID 34079125]; SYNJ2BP (BioGRID) [PMID 22939629]; SYT6 (BioGRID) [PMID 33961781].
ZMPSTE24 interacts with TAF1 (BIND) [PMID 12808131]; TCTN2 (IntAct/BioGRID) [PMID 26638075]; TCTN3 (IntAct/BioGRID) [PMID 26638075]; TECTB (BioGRID) [PMID 33961781]; TGOLN2 (BioGRID) [PMID 35696571]; TMEM106B (BioGRID) [PMID 33545068]; TMEM196 (BioGRID) [PMID 33961781]; TMEM43 (BioGRID) [PMID 22939629]; TMPRSS12 (IntAct/BioGRID) [PMID 28514442]; TNFRSF17 (IntAct/BioGRID) [PMID 28514442, 33961781]; TOMM6 (BioGRID) [PMID 31536960]; TP53 (BioGRID) [PMID 32807901]; TRIM67 (BioGRID) [PMID 36215168]; UQCRFS1P1 (BioGRID) [PMID 22939629]; VAC14 (IntAct/BioGRID) [PMID 28514442, 33961781]; VAPA (BioGRID) [PMID 35271311]; VAPB (BioGRID) [PMID 35271311]; VDAC1 (BioGRID) [PMID 22939629]; VIRMA (BioGRID) [PMID 29507755]; WASHC3 (BioGRID) [PMID 33961781]; WIF1 (BioGRID) [PMID 33961781].